Gene list: leptin
Species: Homo sapiens
Database: Harmonizome dataset GeneRIF Biological Term Annotations
Set type: biological term
Association: gene-biological term associations from literature-supported statements describing functions of genes
Measurement: association by literature curation

Genes (237):
SOCS3, MC4R, PON1, MMP1, ABL1, UCP2, EDN1, ERBB2, MAPK8, APOB, TTR, GAS6, ADIPOR2, PTEN, PIK3CB, NGF, GH1, VCAM1, IL10, BDNF, LPL, PIK3CG, RBP4, FNDC5, SCD,
FABP4, CAV1, IGF1, TGFB1, PIK3R1, APOM, F3, CPB2, FABP2, CRH, CD36, HSD11B2, STAR, FFAR3, FAS, ADRB2, MMP2, FLT1, IL2, FGF19, APOE, APLN, PRL, ESR1, DBH,
PTX3, FTO, FABP3, MUC16, PTH1R, ALB, NES, CPT1A, PRKACA, AGRP, INS, CXCL10, CREB1, PCSK9, GRB2, OGT, RETN, SPARC, ENPP3, SLC15A1, POMC, IRAK1, MAPK3, MUC5B, LPA,
GH2, PIK3CA, APOC1, GRIA1, KIF1B, STAT5B, MMP14, IAPP, AHSG, CCN2, NUCB2, BCR, ENG, TNF, TNFSF11, NPW, GSK3B, NAMPT, CSF2, JAK2, DRD2, ITGAV, MAT2A, PPARA, BGLAP,
SP1, IGFBP2, PLA2G4A, FASN, SLC5A1, HSPD1, MIR182, CDX2, ACVRL1, MTNR1B, HSP90AA1, ATF1, F8, FOXO1, SERPINA12, HIF1A, CCND1, IGF1R, ACAT1, VEGFA, PIBF1, RAC1, DEFB4A, AKT1, INSL3,
BMP4, LEPR, ADRB3, SREBF1, CYP19A1, LEPQTL1, IL1RN, AR, LCN2, SAA1, ADIPOQ, MMP3, CXCL8, LEP, STAT5A, IGFBP1, CCK, AGT, MIF, NHLH2, TRH, SERPINE1, CHI3L1, FOSL2, C3,
MUC5AC, KISS1, SMAD3, TNFRSF11B, SOCS7, STAT3, PRKAA2, GNRH1, MIR96, COL1A1, CNTF, NFYC, MAPT, INSR, F7, ADM, SERPINF1, NPY, TP53, IL1B, CASP1, SLC2A4, CCL2, GHRL, SERPINA1,
MASP2, CRP, CCL5, TGFBR1, MC3R, SELE, TNFRSF1A, HAMP, MUC1, THBS1, PPP1CA, SMAD2, LIF, KHDRBS1, IRS4, RARRES2, PPARG, GNRH2, PLAAT3, EGFR, ICAM1, PTPN1, PRKCA, PYY, RHOA,
CLU, PPARD, INHBB, FAAH, HCRT, NPPB, MAT2B, PRLR, ADIPQTL3, MYC, CNR1, IGFBP3, LIPG, UCP3, SCD5, GCG, SIGLEC6, CHGA, NPPA, ANKH, RPS6, EGF, ITGB3, ITLN1, ITGB5,
CISH, ADIPOR1, FCN1, IL18, SLC2A1, FOXO3, IFNG, PLCG2, MAPK1, AKR1C3, ENPP1, IL6
